glycosylation-dependent protein binding
Escherichia coli K-12, Gene Ontology annotations

Binding to a protein upon glycosylation of the target protein.

Identifier: GO:0140032
Parent terms: is a modification-dependent protein binding
Aspect: molecular function
Evidence codes: IDA direct assay

Genes annotated directly (1):
- tsaD (N(6)-L-threonylcarbamoyladenine synthase, TsaD subunit): enables, IDA PMID:20824107
